Relations of Homo sapiens CYP3A7 in curated interaction databases, through Pathway Commons

CYP3A7 interacts with CYP3A5 (IntAct/BioGRID) [PMID 28514442, 33961781]; CYSTM1 (BioGRID) [PMID 33961781]; E2F1 (BIND) [PMID 12808131]; ODR4 (BioGRID) [PMID 33961781]; PDZD8 (BioGRID) [PMID 33961781]; VAPB (BioGRID) [PMID 33961781].